GO term: protein polyubiquitination
Species: Gallus gallus
Database: Gene Ontology annotations
Description: Addition of multiple ubiquitin groups to a protein, forming a ubiquitin chain.
Identifier: GO:0000209
Synonyms: protein polyubiquitinylation; protein polyubiquitylation
Parent terms: is a protein ubiquitination
Child terms with annotated genes: protein K29-linked ubiquitination (6); protein K27-linked ubiquitination (9); protein K63-linked ubiquitination (32); protein K48-linked ubiquitination (64); protein K11-linked ubiquitination (22); protein K6-linked ubiquitination (11); protein linear polyubiquitination (1); protein branched polyubiquitination (15); protein K33-linked ubiquitination (1)
Aspect: biological process
Evidence codes: IBA biological aspect of ancestor; IEA electronic annotation; ISS sequence or structural similarity

Genes annotated directly (6):
- UBE3C (ubiquitin protein ligase E3C): involved in, IEA; IBA
- DTL (denticleless E3 ubiquitin protein ligase homolog): involved in, IEA; ISS
- UBE3A (ubiquitin protein ligase E3A): involved in, IEA; IBA
- UBE3B (ubiquitin protein ligase E3B): involved in, IEA; IBA
- DDA1 (DET1 and DDB1 associated 1): involved in, ISS
- STUB1 (STIP1 homology and U-box containing protein 1): involved in, IBA; IEA; ISS

Genes annotated directly: involved in, IBA (21):
UBOX5 WSB2 UBE2J1 UBE2R2 TRIM3 UBE2K UBE2QL1 TRIM71 UBE2R2L UBE2J2 FBXO28 UBE2Q1 UBE2G1 UBE2D3 RNF166 RNF114 UBE2G2 UBE2B HECTD1 TRIM2 NHLRC3

Genes annotated directly: involved in, IEA (38):
- A0A8V1A4J6
- AMBRA1 (autophagy and beclin 1 regulator 1)
- AMFR (autocrine motility factor receptor)
- CTNNB1 (catenin beta 1)
- CUL3 (cullin 3)
- CUL4B (cullin 4B)
- DCAF15 (DDB1 and CUL4 associated factor 15)
- FBXL7 (F-box and leucine rich repeat protein 7)
- FBXW11 (F-box and WD repeat domain containing 11)
- HECTD2 (HECT domain E3 ubiquitin protein ligase 2)
- LRSAM1 (leucine rich repeat and sterile alpha motif containing 1)
- MKRN2 (makorin ring finger protein 2)
- MKRN4P (makorin ring finger protein 4, pseudogene)
- MUL1 (mitochondrial E3 ubiquitin protein ligase 1)
- NQO1 (NAD(P)H quinone dehydrogenase 1)
- PARK2 (parkin RBR E3 ubiquitin protein ligase)
- PELI2 (pellino E3 ubiquitin protein ligase family member 2)
- PELI3 (pellino E3 ubiquitin protein ligase family member 3)
- PEX10 (peroxisomal biogenesis factor 10)
- PEX12 (peroxisomal biogenesis factor 12)
- RBX1 (ring-box 1)
- RNF123 (ring finger protein 123)
- RNF126 (ring finger protein 126)
- RNF152 (ring finger protein 152)
- RNF180 (ring finger protein 180)
- RNF20 (ring finger protein 20)
- RNF41 (ring finger protein 41)
- RUSC1 (RUN and SH3 domain containing 1)
- SPOP (speckle type BTB/POZ protein)
- TMEM129 (transmembrane protein 129)
- TNKS (tankyrase)
- TNKS2 (tankyrase 2)
- TRAF3IP2 (TRAF3 interacting protein 2)
- TRAF6 (TNF receptor associated factor 6)
- TRIM32 (tripartite motif containing 32)
- TRIM36 (tripartite motif containing 36)
- UBE2E1 (ubiquitin conjugating enzyme E2 E1)
- WDR77 (WD repeat domain 77)

Genes annotated directly: involved in, IBA; IEA (11):
TOPORS, CDC34, UBE3D, MARCHF8, RC3H2, KLHL42, MARCHF5, SHPRH, NHLRC1, RC3H1, UBR5

Further genes annotated to more specific terms (72):
LOC107050103 DTX4 ZNRF1 CBL RNF26 TTC3 SHARPIN CDC16 DTX3L AKTIP TRIM45 ANAPC7 CDC27 BIRC8 ANAPC16 RNF146 TRAF2 RNF14 MID2 ITCH UBE2D2 PRPF19 ZNRF2 SKP2 TRIM25
CUL5 FBXO38 TNFAIP3 RNF8 CUL1 KBTBD2 ANAPC4 TRAF7 TRIM8 WDR24 UBE2V1 RNF7 FBXO7 TRIM55 UBE2O UBE2V2 UBE2Q2 CDC26 RNF6 RFFL RNF34 BARD1 A0A8V0X6A1 MYCBP2 RNF168
RNF144A BRCA1 ZFP91 FBXO45 UBE2T ASB11 TRIM65 ANAPC10 KLHL3 UBR4 ANAPC2 RNF170 ANAPC5 UBE2E3 KLHL20 ARRDC4 RNF5 CBLB RNF25 CDC23 ANAPC1 HACE1
